GBF3 (AT2G46270)
Arabidopsis thaliana, AGRIS AtRegNet

Confirmed direct targets, PMID 25533953 (3):
MYB46, PGSIP3, AT4G28370
